Organism: Homo sapiens
Source: Harmonizome dataset GO Biological Process Annotations
Set type: biological process
Association: gene-biological process associations from curated gene annotations
Measurement: association by literature curation

Genes (7):
KLK8, EIF2AK3, IFNG, TNFRSF21, MTMR2, PTEN, FIG4

Gene set: negative regulation of myelination
Any process that stops, prevents, or reduces the frequency, rate or extent of the formation of a myelin sheath around nerve axons. (Gene Ontology, GO_0031642)
Link: http://amigo.geneontology.org/amigo/term/GO:0031642
